Organism: Homo sapiens
Source: TFLink, small- and large-scale evidence (part 1 of 2)

Targets (4671):
CLCF1, FAM89B, EML3, EIF5, HNRNPA1, INPP5E, RBPJL, SMPD4, PAK1, NRSN2, RPS2, PREX1, HSD17B6, FAM234A, DNMT3A, FITM2, PAFAH2, ALDH1A2, FAM117A, SCAF8, GTPBP8, UGGT1, SLC12A8, CLK3, SRF,
SCAMP4, CUEDC1, PLEK, ZMIZ1, DDX19A, TPGS1, PPP2R1A, CGGBP1, VSTM2A, LGI4, RNF115, CFAP96, NRN1L, BANF1, C19orf12, LGR6, NUAK2, EIF2B5, BAG1, TIPARP, DOT1L, EMC10, ATF7IP, STOML1, KHSRP,
CDS2, IFT38, OTUD3, APPL2, ABCC12, EP300, PRR5L, DOCK9, CHCT1, CASP4, POC1B, SPG21, CIMAP3, ADORA2A, ECI1, FHIP1B, BIK, PRR5, GNAI2, TRAJ39, ANKRD53, FCAR, CNOT3, AURKA, SKP2,
RFXAP, TBC1D17, SERPINA3, PSPH, PTPN6, FKBP6, PTPRU, DAXX, GPX3, NAA20, TRIM13, ANXA4, NDUFAF6, NBN, KCNK6, CDK11A, SCN7A, HEXIM1, IL34, CBLN3, AGFG1, SERTAD1, DUS2, EPOR, ATXN2,
RPS15, MARK2, EFHB, DLG4, ACACB, MYCL, TLR10, TSPOAP1, ZNF397, CCDC97, CHIT1, C11orf98, FMO4, EFCAB7, DCTN2, PLXNC1, ODAD2, ITPK1, TMBIM4, RAD21, REC8, ETV1, VAT1, PRKAG1, NFASC,
SNX5, GSTA4, FBXO34, CHD1L, MTRES1, SPDYE4, PLSCR3, STRA6, ITGB7, EMP3, IFITM2, SLC49A4, HERPUD1, NOP53, ZNF266, ZNF788P, SCAF1, RPS10-NUDT3, MPV17L2, TNRC6B, SERTAD2, GET1, CNNM2, SCNM1, SRGAP1,
SAMTOR, ZNF672, CEP152, SCAF11, CBX8, GYS1, MAP2K1, TNS1, LENG8, SPARC, DIAPH3, SPMIP4, RGL2, WAC, CDK9, HBS1L, RIF1, SCAPER, PLA2G4A, SIGLEC10, HPX, DNAJC25, CA8, PKN1, PCNX3,
CAPN10, FAP, LYZL6, GSTM3, ASTL, PARL, TSSK3, ADK, SPTLC1, PUM2, NANS, SDF2, ERBB3, HBP1, TRIM8, INF2, TPD52L2, TAS1R1, WDR38, ALG10, REXO1, RPL38, C1orf105, PKN3, COX6B1,
MBD1, TGFB1, TRIM25, CRYL1, TINAGL1, CHFR, NR4A3, SLC34A1, DIXDC1, SLC7A4, MAFA, GPR162, MOB3B, TGFB3, ROM1, ZNF101, MAP3K8, MLKL, POLR3D, B3GLCT, GPNMB, CYP27B1, GRK2, BPHL, MRPL53,
KBTBD4, ESYT2, C12orf76, PGF, AMD1, STX16-NPEPL1, FBXO36, TRAPPC4, PCBP2, SLCO4C1, HOMEZ, RCSD1, C20orf144, EIF1AD, LRRK2, CASC3, AHSA2P, POU2F2, NUDT17, C17orf75, SCLY, CTDSP2, MRPL38, KIF19, DDIAS,
DAPK1, RIBC2, STX4, MYO15B, POLD4, LSM8, ADGRA2, ARID1B, EXOC4, PRR3, PCGF5, NEDD8, ASB8, DYRK1B, UQCC4, ATP6V1C1, ATP7A, LILRA5, NDUFS6, RUFY1, FMNL3, TWF2, MMP8, RSBN1L, YKT6,
AGO1, GPR107, ALG13, FOXP1, CLN8, KIAA0319, GABBR1, ICAM1, EIF2S3, CRTC1, TTC24, TTL, REPS1, H2BC15, CNOT10, ACTR5, CYCS, ZBTB34, COPZ1, GPN3, NAA80, CATSPERG, ST6GALNAC6, CENPT, ZC3H3,
NOC3L, TMED1, RNF20, PHB2, MDC1, ARHGAP30, UTP6, PPP1R16A, ARMC12, FOXP3, MICOS13, PPP1CA, CAMLG, GIPC2, TUBA1A, LIMK2, ZNF140, RAD9A, LASP1, MFF, KRABD2, MKNK2, FBXW7, CCKBR, ITGAX,
ZNF639, OPA3, GLRX, GNGT2, COX18, TTPAL, ANKDD1A, FAM241B, HIC1, INTS9, KCNMB4, FIZ1, OTOR, SETDB2, TBCE, MICB, CIMIP5, SRC, MAPK8IP3, ZNF786, SDAD1, NINJ2, CREM, KRTDAP, GID4,
RAP1B, CDC50A, ATP6V0A1, HMGA1, ZNF665, BRD3, FBXO5, KPNA4, MAP2K7, DCAF8, CERK, SLC35A4, TMEM120B, PGBD4, FOS, TSC22D3, NSUN6, CDK5RAP2, NELFA, CSNK1D, SNAP29, UBAC1, FRS3, STX1B, TM7SF2,
FMO5, DELE1, ATP5ME, MED17, MESP2, GLB1L, FAM171A2, KIAA0753, ZMYM2, OTOA, SERAC1, KCTD10, RTN4, GRPEL1, POPDC1, PMF1, TC2N, POLR3K, SLA2, TMEM41B, TMEM134, SPACA5, DNM2, BEND3, MEGF8,
UGP2, BAP1, IRF6, ZBTB33, HRH2, ARHGAP15, LINC02693, PPP1R1B, FYB1, CISD3, PSMD9, RACGAP1, FUNDC2, CTR9, LMF2, ZNF534, DPCD, C11orf21, OR6B3, AMDHD2, GLIS2, CTLA4, MICALL1, KLHL3, PLCG2,
TLR6, PRKCH, NOL10, ACHE, USHBP1, PSMC4, RHOG, SLC23A3, ZDHHC12, NOL7, MAN2A1, MFNG, NDUFC1, SLC27A5, MCM7, WDR74, SLC16A3, QTRT2, TOM1L2, SLC25A1, GIPC1, RASL11A, GMPR, DYNC1LI2, LTB4R,
TRIM69, MIA2, PITPNM1, FIBIN, SYS1, ANKRD6, KBTBD7, PARP3, ATRAID, EIF2B4, ELAPOR1, CRKL, HNRNPLL, LRCH4, NSMAF, COQ10B, INTS4, PTK2, TMEM230, SMTNL2, TST, ZNF280D, VPS51, SYCP2, FBXL19,
TLCD1, NFIL3, UBE2V1, DENND1B, SNX10, PLK1, CLCN7, ZNF783, MFSD12, BCL6B, CAPNS1, AK6, CASTOR1, SLC39A11, GTSE1, SHF, GCLC, TRADD, CUEDC2, ERMN, VGLL4, TSPAN31, RUVBL2, HSPB8, ANKS1A,
TUBA1B, CLNS1A, CCDC191, NCAPH2, RPH3AL, HYAL2, RPL36A, ZNF319, TMEM201, C11orf24, TMEM255B, NEK1, ZNF462, SEMA4B, ANKRD34A, NUP214, BDP1, SCN4B, PSMD8, SERTAD3, AGAP3, CSK, DOK1, RCC2, ZNF445,
ST3GAL4, PDLIM7, KIFBP, FAIM2, LIMCH1, NUTM1, TRIP12, PALM, STAG2, SNX17, LTA, NARS1, TMEM254, RASD1, PIGU, CXCL16, TOP3A, SLC25A51, CAST, DNAJC14, JMJD1C, AZIN1, H3C1, HNRNPUL1, ATN1,
GALK1, RMDN3, AANAT, ZNF460, SLC6A8, DDX39B, CORO7, CLASP1, DPAGT1, GLRB, ZNF3, ABHD13, GEMIN4, RNF126, TBC1D1, FBXL12, TOMM6, APOL2, BAK1, SLC25A11, LRRC37A3, SYNPR, DMRT1, GET4, TUBA4A,
UBTF, WDR6, USP20, RAB8A, KRT13, NAA25, SNRNP70, HERC5, PAQR4, RTN4RL2, GATAD2B, ZSCAN21, EXOG, SLU7, FOLR3, DGKI, ARHGEF1, ZNF787, SEC31A, DNAAF9, CSPP1, FEM1B, RFESD, RMI1, S100A2,
KLC4, KCNAB1, GOLPH3L, SENP3, MAP3K11, DERL1, NME2, SUGP2, DDX3Y, DNAJC11, HINT3, TPI1, PTPRE, PHRF1, RNF19B, ACTN1, TANK, ATOSB, IGLV6-57, ARHGDIA, WDR70, PHF3, KIF20B, OR5K2, SPRY2,
ODAD3, AGTRAP, IER5, COQ6, SLC22A12, BNIP1, NOL3, TCAIM, NT5C3A, PIGV, POLR3B, NAPA, CCDC77, PELP1, DMTN, EXD1, MMS19, DENND4B, PHLPP1, BCL9L, TRAPPC2L, EMC1, LACTBL1, MND1, MAPKBP1,
NEK5, XYLB, SMIM28, P4HA1, DDX51, PLEKHA4, TMEM272, PSMD5, PRDM10, RNF149, ATXN2L, BCAS4, CS, KRT36, KCNJ6, ZNF385A, QNG1, NHEJ1, NUBP2, MFAP3, AMHR2, APOBR, EEF1D, CFAP97, PEAK1,
NAMPT, GPSM3, RNF34, RNF7, CTDP1, LRRC8A, NDUFS1, LMBR1L, BSCL2, FAM169A, HIPK1, FAM111A, USP7, NCEH1, MCM5, PHF7, TMEM50B, BAIAP3, YIPF2, PGAM1, TP53I13, ZNF274, SPG7, TRPC4AP, RAB3A,
SLC33A1, WEE1, ASGR1, GPS2, CHMP2A, CSTF1, NUDT5, BDKRB1, GOSR1, PLB1, PROKR1, RANBP1, TTC28, MRPS27, IL23A, SMC3, FBLN1, MED9, TCAF2C, PHOSPHO2, CAMK2B, MYL12A, CBFA2T3, ARL8B, SRXN1,
ZNF250, RCOR1, POLR2J, FBXL5, SDK1, PABPN1, WDR64, MSRB1, ITM2B, MADCAM1, ARMC7, ZBTB20, MED24, PPCDC, OCEL1, MPLKIP, GPX4, SNAPC5, ARHGEF2, SKIC2, CATIP, HDAC4, NUP133, MTERF3, NUP188,
UTP25, SLC6A15, DGKD, MYOM2, TLR8, P2RY8, TIMM44, TMCO6, PPIF, CEP128, TIMM8A, ING5, KBTBD3, SLC39A8, PRR11, ST8SIA4, AQP6, BBX, NFKBIL1, SAMD4B, KCTD17, C1QTNF5, C7, EIF2B2, TSFM,
NEDD4L, FKBP7, SGO2, LMBR1, HLX, SEPTIN5, GMNC, PRPF40B, TPM2, MEGF10, CDC42EP4, ZNF25, PHAX, NOM1, PIGX, TNFAIP3, ENSA, MRPL33, ORMDL2, DYM, MRPS28, INMT, GSDMA, RBM48, ZPBP,
SSR1, ZNF384, IL16, APEH, TUB, PDE11A, FAM13C, PASK, TSTD2, PHF20L1, ZBTB45, WRAP53, PHTF1, CALM3, WDR5B, KRTCAP3, REX1BD, ATP8B3, ZFR, KMO, AGPAT3, RRAGA, BCL11A, SYCE3, MSH5,
DHX40, DIAPH1, DENND1A, INSIG2, GALT, ABT1, CRB1, AMPD2, RAD18, RPP38, CDK11B, PLEKHA7, HSPBAP1, RASGRP2, TAF4, CWC25, RAB1A, NR1D2, POLDIP3, SAFB, PREPL, PSAT1, LRTOMT, RAB11FIP2, NFATC4,
ANAPC5, PDCD1, CAD, PPOX, RHBDD2, PCOLCE, LRG1, B3GNT2, DAPK2, NXPH3, SAMD4A, MITD1, CIB4, BRSK1, INAFM1, DDAH1, SH3BP1, DECR1, IGF2R, AP3M2, ZKSCAN7, PAF1, ATP1A2, TARBP2, RNMT,
CGN, FAM90A1, NLK, PWWP2A, PLIN2, STYX, ADAM23, NF2, MZT2B, ZNF318, USP3, INTS1, CAMKK1, TM9SF4, EEF2KMT, TYK2, KIF14, NDUFB3, ARL15, KIRREL3, MCAT, ABCB6, SLC26A6, PXMP4, FHL2,
ZNF219, ADAM10, RHOT2, CHERP, SUDS3, SDHAF3, SELENOK, TRMT112, PET100, ZBTB7B, DGCR8, ARK2N, SEPTIN9, COG8, TAGLN2, IGSF9, ZNF763, MIF4GD, CLPTM1, COLGALT1, SMCHD1, EMC7, GNPDA1, PRNT, ZNF593,
MYNN, MYO1C, ARTN, ZFPM2, RNF144A, LZTR1, DRC10, DCAF4, HEXA, RPS27, DDX6, CARINH, AP2S1, PSME3, HDAC5, FSIP1, ADAM17, VPS41, DIDO1, LRCH1, C21orf58, ZNF555, NUDT2, CEACAM7, PIP5K1C,
CTSA, BLM, TBCD, RSU1, RNF220, IMP3, PPM1F, EXOC3L1, MYOM1, SUFU, ZMYND15, NFKB2, DDX59, RPS6KA1, MFRP, NUMB, FLAD1, B4GALT4, GPR137C, ZNF791, SLC2A4, LIG3, STX5, PAK6, NOL11,
ENDOG, CCDC88C, EPHX1, TLE4, BAZ2B, MCF2L2, SMG7, AIG1, ARMC5, TF, DCTN4, DENND1C, PTPN23, YWHAE, ZNF747, ARFIP1, SPRY4, SRCIN1, HOXA13, SORCS3, CHMP7, DNAH7, MYO9A, IRAK1, DPH7,
PLRG1, CCNB1, PIK3R3, ZNF701, WSB1, KDM4C, SAG, TECTA, TFR2, MAN2C1, ATAD2, THAP11, ZER1, SLC66A3, NUDT22, KLHDC4, SPOPL, DDX21, CPNE9, GABPA, BRD10, SV2A, IL6ST, CD164, LRP10,
ITGB8, ADCY4, ATP6V1D, MS4A13, EPHB4, DDX56, PRRT2, NOP10, ERMP1, ZNF182, TMC8, TUBGCP6, TMEM11, TAF10, ZSCAN31, GRIN2C, SH2D6, RGS22, RALB, RNF139, PARP2, RAB20, XAB2, MRPL49, RALBP1,
CAB39, SH2B2, CPTP, CCNL2, L3MBTL1, STK4, FHIP2A, NAT1, RESF1, SIRT5, MAGIX, SYNGAP1, VPS33A, SLC25A6, PGD, PPP1R7, TMTC1, FOXN2, TRPM2, AVIL, HMG20A, TPT1, HSP90AB1, CCDC146, FKBP2,
LRIG2, INTS3, MLF2, ZNF582, NECAB3, HDAC11, EMC8, KHDC4, SPAG4, HCN3, PLEC, MYL6, CD81, EPHB6, HEXD, RGL1, FBXO42, RALGAPB, AMPD3, RCCD1, SYP, CDK2AP2, ZNF414, PYM1, DPYSL4,
ZBED11, ELL, CSKMT, GLA, RAB5IF, FAU, CFAP184, SAE1, NXF1, PURA, PER1, RAB14, HK3, GTF3A, WNT7B, FBXL2, PPP1R1C, EME2, EVPL, TMEM67, ATP1B3, UBE2E3, SH3GLB2, TATDN2, MNMIP1,
SPRYD7, FN1, IFT46, RPP14, SULT1A1, RCHY1, HSP90B1, DNAJB5, CRYBG1, ENTPD1, INPP4B, CSGALNACT1, THEM6, CACYBP, ACAD9, GTPBP4, AUTS2, PLA2G6, YWHAZ, TAP2, TMEM97, ELMOD2, FCGRT, PDAP1, TMC6,
FOSL1, ADPGK, CBR1, ZFPL1, RPGR, TEX54, ARPC2, OTUB1, PDGFRB, YWHAH, MCAM, SLC26A8, NIP7, SPIRE2, SENP2, SGF29, ELF3, RECQL5, AKIRIN2, CYB561D1, CCDC163, HSF2, TTC5, KAT5, ABLIM2,
KHDC1, CDKN3, CDCA8, OGA, DMAC2L, MPZL1, UBE3D, WDR19, GRB7, XPC, MTMR11, ANKRD36, ZNF587B, LCN8, NDUFB6, PNPLA8, PPP6C, GTPBP1, MGAT5B, LEKR1, NHLRC1, PRPF4, MFSD1, LDLRAP1, RPP25L,
UBXN6, TIPE2, RPS11, BYSL, MTA1, BHMT, CFAP210, FAM220A, FES, TMEM140, PRRC2C, PSMB4, RBM47, ARMC2, RABGAP1, HSPA1B, PDK2, MRPL11, CCL27, FERMT1, NLN, TRIM46, IDS, ZFP62, CRYGN,
TMEM184C, ANKAR, SLC25A13, MUC1, TAPBPL, PIK3C3, FAM228B, RAP1GAP2, ANKS6, NMB, AGAP2, SFTPA1, ETFDH, IBA57, RBM34, ETFBKMT, NRXN1, DSN1, NAV3, SLC4A3, CD47, DNAJB6, LARP1, PBX1, UBL7,
TOX2, GDPD1, LRRC28, PSMC5, CCNG2, TM7SF3, BECN1, TMEM260, SF3A1, KIAA1143, CNGA1, CPE, ZNF705A, TMT1B, NUBPL, IL1RN, CISD1, UQCC6, PHF12, F5, PLAUR, PLK3, ABRAXAS1, TRMT44, QTMAN,
SP7, SLC38A10, RPL3, MSL1, APBB3, ZNF511-PRAP1, LOXHD1, TTLL13, THAP6, TMEM175, AP2A2, ANAPC2, FILIP1, RBM17, DCTN1, PREX2, ZNF490, MIEN1, FRAT2, MYCBP, SESN2, SPSB3, SEPSECS, IL5RA, NDUFB9,
ADAM15, ABCB10, KANSL1L, POC1A, PLPP6, FLACC1, IFNG, LIN54, POU2F1, SAP18, CNOT6L, PDS5A, TOR2A, RPS14, JAM2, MIEF1, MYCBP2, SYNPO, HSPA9, ANKHD1-EIF4EBP3, HIVEP1, IGF2BP3, CIDEB, PPIA, DMKN,
ADCK5, POLR3E, CDC73, NEMP1, DBP, GIGYF1, HNRNPAB, FAM8A1, LETM1, CDKAL1, BPTF, SH3GL1, AGO2, PIK3CA, GHRHR, TMEM63B, IQCK, CCDC9B, DVL2, DGKA, INHBA, MDGA1, PRCP, ZNF554, SEC62,
POLR2C, ADAM19, BCL6, KANK1, EOLA2, SKA2, ZFYVE16, GLI1, TEX38, PPARD, CORO6, TRAM1, TCEA2, C7orf57, PNRC1, CHRNE, ZC3H14, TIPRL, ADNP, COX6A1, CEBPD, GPR19, ACP3, GOLGA4, NSRP1,
IFNAR1, COX7A2L, ATM, BTBD19, MMP2, TNFRSF14, GGACT, KXD1, KPTN, ASL, BRPF1, LRIF1, ALDOA, MYO1F, NTHL1, GLG1, PAXBP1, INKA2, AGBL3, ZNF709, VSIR, TAF11, RNF41, HTATSF1, PGS1,
FSTL3, KDM4B, ARRDC2, CACNA1E, COL6A3, KLF10, BCO2, AOC2, TYW1, PRDX3, RRP1, DIP2B, CD226, GEMIN5, NCOA1, SIRT1, NCBP2AS2, UCHL3, CHCHD4, AP2B1, FBXO15, METTL22, GOLGA7, CCR3, MBOAT7,
SGK1, TENT5A, TREX1, CELF1, CCDC175, UBASH3B, EIF3G, FADS2, SH3BP5L, SFI1, ACSS2, ZNF322, FOSB, CARS2, KATNBL1, KIAA0825, THAP5, SPNS1, B4GALT5, P3H2, NKAP, CACUL1, SDCBP2, ABHD5, UTP3,
TMEM185B, CMTM4, TRA2B, PTGES3L, RSRP1, RBM19, ITGB3BP, TBC1D14, MRPS34, PAK1IP1, NOLC1, DDX60L, RAB2B, LUC7L, TRAPPC6A, BUB1B, FAM107B, DAGLA, FIBP, ZNF765, ZNF821, FCHO1, CHD1, APBB1IP, GFOD2,
WDPCP, CACNA1A, NMRK1, PRR23E, LOXL3, ABCB8, JOSD2, XRCC2, POLN, PCDHB4, TAF15, ANKRD12, RUNDC3B, AP1AR, ST6GAL1, ODF2, SQSTM1, CCDC106, ADAMTS3, AMN1, CYB5A, BICDL2, RPL39L, ELL3, NIN,
RAB3D, DMWD, EXOC8, RBM8A, ATP6V1B1, TPRA1, SIK2, GRK4, OBSL1, PGAP4, PRKAA1, CRABP2, RGS9BP, C5AR1, DNHD1, ABHD14A, ATG16L1, PCDHGA11, LRRC8C, MTMR14, SLC12A4, TRMT10A, USP32, SMIM3, SNRPC,
MDN1, MCM4, ANO10, UNC45A, HDDC3, NDUFA6, MED23, FTH1, GSTO2, TSC2, SENP1, VAV1, PPRC1, NUP98, SLC6A4, GSAP, RAMP2, LMNB1, SOX6, CEP131, SMU1, C9orf40, HOXC9, KIFC2, NEK2,
NDEL1, ANKRA2, NIPA2, CHD9, DDX49, LETMD1, HOXA6, NDUFAF8, NUSAP1, STK10, MRPL51, ZNF185, STX11, NAT9, TUBB, DDX41, RPL28, KCNQ2, PDIA4, TET3, ADH5, MYADM, CRYGS, FAM53A, OAS1,
PXYLP1, UBN1, EXOSC4, ERLEC1, ZCRB1, FUZ, BICRAL, TXNRD1, GLIPR1L2, DYSF, ZYX, PSD3, R3HDM2, TFIP11, NFIA, ARL2-SNX15, RTRAF, BMP3, UVRAG, PDXK, KIF2A, MRFAP1, ATP13A4, UAP1, MOB4,
RCBTB1, FNDC3B, BRD2, ZKSCAN5, SPECC1, NPDC1, TNNI2, DECR2, TRPT1, DDX47, RELT, ABCG1, CAPN3, CERS5, EML4, EPGN, PCID2, ZNF654, SIL1, TXNL4A, USP30, RNPS1, NSUN7, SMC6, H3-3A,
TMEM170A, MIER1, LYRM2, ZBTB4, BRI3, B9D1, RPL36, DNPH1, KMT2E, COX11, GFUS, ANP32B, CCDC124, ZNF692, WDR59, GFY, SPATS2, DCXR, IL6R, CRBN, RHOB, SLC15A3, SLC38A3, TGIF1, PLCB3,
C9, TAP1, DYNLT4, FLYWCH1, SLC12A5, GLIPR1L1, PAIP2B, TMEM14B, CYTIP, ZNF740, ZDHHC1, GMDS, CALM1, GSTZ1, ZNF564, KHK, DIS3L, RARA, CTCF, LXN, MPZ, MORN3, TMC4, GRN, FBN2,
MCTP1, ST20, TRGV9, NOB1, CRK, TSPYL1, MASTL, SPI1, PBX4, ARL6IP1, EDRF1, FLII, ZBTB18, TSR1, PIM1, PHC3, MAPK13, PDE4A, PTPRR, HIBADH, PSMD13, RUFY4, MDP1, NARF, ADGRG3,
LPCAT3, GPANK1, NCOA7, PTBP1, HMGN2, SAAL1, TIPE3, DNAJC7, STAP2, JADE1, THBS3, ELOC, SCFD2, SMYD3, ZC3HAV1, HYAL3, RAPGEF3, NPR1, CNBD2, LRRC59, VPS26A, COPG1, RHOC, IFNGR2, AFF4,
CLSTN3, LIMS2, KLF6, COL25A1, MLLT1, FAM174B, NTNG2, NTAQ1, CEP19, HMGB2, IZUMO4, HMGCR, NDUFV1, DAB1, RAB18, C2orf42, G3BP2, TRNAU1AP, CSN3, TMBIM6, CATSPERZ, OGDH, NCBP2L, CBL, HERC6,
TMEM94, TSPAN32, FAM114A2, CA13, STIL, MMADHC, GK, GGNBP2, CCDC57, POLE4, CLCN2, DALRD3, DGAT1, C9orf78, HNRNPUL2, SMAD7, TGFA, CEP41, IER2, EYA3, NQO2, SNX19, C1RL, SNRPG, STK40,
DGLUCY, METTL9, MIB2, NCOA4, MED20, LRRC45, MBTPS1, ISY1, FGF8, TOX4, ADCYAP1, PMPCB, CEP70, ZBTB3, CREB3L1, TP53I3, IMMP1L, ENTPD2, TBL1XR1, RHOBTB1, NDC80, KDM6B, SNRNP25, GRK6, PMAIP1,
GAD1, MIMS1, RPL26L1, RPL27A, EGR3, NUDC, WDR82, SEC63, G0S2, LAMP3, SNX18, NDST2, CFAP46, EMX1, NKIRAS1, SNAPC4, MRPL2, LPIN3, CIC, NSUN4, GABARAPL1, YTHDF2, SMCR8, PUS1, FSIP2,
CD274, EPS8L1, MSRB2, STMP1, IGFBP3, GRIK5, RAB4B, MYLIP, SLC25A28, GABARAP, PHLDB3, YME1L1, BZW1, STPG1, ST7L, ACAA1, SHMT1, RPAP3, SRI, HAUS7, CUL2, NOL9, ING2, KIF1A, PTPN18,
FN3KRP, SLC61A1, ECHDC2, ADAT3, FGGY, STEAP2, MRPL55, RAB3IL1, TRIM36, RCC1, L2HGDH, SMG6, NADK, SLA, TAF1D, CMTM3, ADIPOR2, TNK2, DOCK8, TMEM150A, CCDC149, NCAM1, BCKDK, IQGAP2, MFSD11,
GPKOW, RMND5B, VIM, GRIN2A, NRBP1, SMARCC2, TAOK1, PIK3R2, LILRB3, RPL27, UBE2B, ZNHIT1, AP3M1, VTCN1, AARS2, SELENOT, E4F1, PRKAB2, FAAP100, B9D2, SLC49A3, LYSMD3, ARHGEF17, PPP2CA, CENPA,
TNPO3, HSPA1A, MED13, CACNA2D4, COPS4, RBM4B, BCKDHA, APLF, RIOK3, FAM168B, CBX3, IPO11, SOCS4, SOS1, CORO1C, PRDM8, TMCC2, SIRAL2, IGLV1-51, ZNF263, WDTC1, ARHGAP9, TCERG1, NUP35, NYAP1,
SIGLEC14, GATAD1, U2AF2, XPO7, ATAT1, G3BP1, TONSL, ODAD1, TRIM59, AFMID, DDX3X, VNN3P, ZNF780A, HPS3, MYL5, TBC1D15, PIDD1, STT3B, PIN1, NDUFA7, TNS2, RFC2, DIPK2B, RAB37, ZNF133,
ZNF473, PRDX5, NFKBID, SCAP, ARV1, C1orf50, TPM4, ZBTB38, EHBP1, CDV3, PGP, C14orf119, SGSM2, ZDHHC24, HCAR1, TBX6, PPHLN1, CCDC85B, PELO, ZC3H15, SH2D3C, ARG2, POP7, ACBD4, ANKRD10,
P2RX5, GDF9, ASF1B, SRMS, EXOSC7, SLC19A2, TNNT1, GABRB3, SCAMP2, SLCO3A1, PSME3IP1, KANSL2, AHCTF1, SLC33A2, LTB4R2, CHST11, CDC6, SCARF1, NCBP3, BBC3, GARIN5A, NFE2, CCT5, GSS, DHPS,
EXOC7, DDX18, RAP2C, ZNF511, GLYR1, WDR48, MCFD2, NELFE, HK1, C19orf47, CUL4B, SLX4, TCN1, GHITM, AP2A1, DDX17, NUP210L, CD300LG, FXN, DUSP23, TRBV20-1, HNRNPH2, MAPK6, FLOT1, C5orf15,
ELOVL1, RAB5A, ZC3H12A, WNT1, CCND3, CCDC90B, EFHC1, VEGFB, CXCR2, ZNF200, ATF4, PPIL4, SPG11, TRPC3, CYC1, ARPC5, STARD7, DHRS11, RAD52, SYN1, LY96, PAN2, CRIPT, GNB5, BASP1,
MUS81, PTGS1, KCTD6, TRGV2, TYMP, DRC7, IL18R1, PABPC1, FBXW5, RGS12, MARCHF10, PIGF, CDC37L1, TSEN34, RERE, MYH9, ZNF341, MAFB, LRRC41, CPNE3, FNDC5, DDIT3, CIAO2A, IDH3B, ZNF608,
PRKACA, MRPL48, ARMC6, GRIN3B, TRIM52, DROSHA, MTRF1L, HSD17B11, SBDS, API5, SH3GLB1, LTA4H, RPLP0, IL10RB, GALNS, WDHD1, FAM199X, KLHL9, SDHC, TRIB1, SMIM14, DTWD1, RALY, SLF2, CASP9,
NIBAN1, GRAMD2A, KCNH4, IFIT3, EID2, INPP5D, RNLS, HLA-A, DXO, PPM1M, MGAT1, SAP130, CSTF3, WBP2, COMMD6, CASTOR2, OTULINL, NGEF, ZNF518A, SYNGR4, ANKRD31, ZNF335, VASP, CCR1, CRACR2A,
ZNF423, STAT3, SLC35B2, MEIOB, ZNF346, PI4KA, TRIM40, PCSK7, MYL11, TMEM114, BACH1, HMGB1, KDM4A, OSGEP, TRIM71, RNF215, RRP12, CEP135, TJP3, GGT7, TFEB, ANK3, TPCN1, CACNA1D, EXOSC3,
USP46, HS1BP3, FUCA1, KRI1, CDC23, SCLT1, COP1, PINK1, C6orf136, SH2B3, RGS2, STX16, DAND5, POLG2, TTC21B, GTPBP6, PNKD, BRWD3, HEATR4, RNF31, CD68, CEP192, UBE2O, MAP3K10, SLC27A2,
ACTA2, DAZAP1, DDIT4, MTCH2, INTS13, MPV17, CCDC91, APTX, USP8, DCLK3, RNF43, AGPAT1, ORAI1, CXorf58, SPTBN4, SELENOI, DBN1, TSPAN4, CASP8, BUD23, PARP6, MAP3K14, MXRA7, GLYCTK, LAMC1,
FBRS, FAR1, TAF13, DHX30, TRIP10, ANKRD52, CDK5RAP3, SALL2, APPBP2, TRIM38, KANSL3, GTF2F1, PPP1R21, PILRA, AHCYL1, LAPTM5, CLCN6, TIMCC, RSKR, CLDN1, FMNL1, TOMM20, TRABD2B, CAMKK2, ZDHHC3,
UBE3B, ABCC5, ZZZ3, CARD19, SNRPA1, NOP14, RGS9, YJU2B, MGAT4B, POLB, TMEM258, SEC14L1, XRCC1, BLOC1S3, TTC39A, KIF1B, RPN1, UROS, ZNF292, VMA22, SREK1IP1, NUMA1, CSNK1G1, XPO1, ZNF611,
NRG4, SOD2, KAT7, ING1, ADSL, FABP4, SWSAP1, ZC3H6, SLC16A9, LRIG1, NSL1, KLHL13, STX10, TOX, LCN2, LRP1, TXNL4B, PAICS, OXSR1, CEMP1, CFL1, PRR4, SYS1-DBNDD2, MARCHF2, CHI3L1,
GOLGA3, NEMF, TBL3, WDFY3, NEK3, SPRTN, KANTR, CCDC159, CHMP4A, NEURL4, KCTD15, PRSS56, PRSS27, SLC25A22, PVALB, DPP9, CAMKMT, ZBTB48, ZNF236, NCF2, UNK, HROB, DYNLL1, LZTS2, KCNMA1,
ANXA6, MAP3K12, TNFRSF8, KMT2D, IL10, EIF2S1, SMIM8, TNF, KHNYN, ZRANB2, CLN5, SYNJ2, GSK3B, RNF167, SLC43A3, KLHDC9, RPS29, SLC18B1, CRHR1, VPS37B, ENC1, SRBD1, GH1, CPD, ACTR3,
COXFA4L3, PANK1, PKP4, PARK7, TTI1, ARHGEF10, UBE2D1, UTP23, PLA2G4D, TSLIG1, FLNC, ATP5MJ, CCNYL1, PEX10, PPP2CB, CDKN2D, CWC27, GNAS, EIF2D, PNN, TVP23A, DNAJB11, BCL2L12, OSGEPL1, NECTIN1

Transcription factor: MSC (musculin)
